# beta-carotene 15,15'-dioxygenase activity

Organism: Canis lupus familiaris
Source: Gene Ontology annotations
Aspect: molecular function
Evidence codes: IBA biological aspect of ancestor; IEA electronic annotation

Catalysis of the reaction: all-trans-beta-carotene + O2 = 2 all-trans-retinal.

Genes annotated directly (3):
- BCO1 (beta-carotene oxygenase 1): enables, IBA; IEA
- BCO2 (beta-carotene oxygenase 2): enables, IBA; IEA
- RPE65 (retinoid isomerohydrolase RPE65): enables, IBA; IEA

Identifier: GO:0003834
Parent terms: is a oxidoreductase activity, acting on single donors with incorporation of molecular oxygen, incorporation of two atoms of oxygen
